regulation of germ cell proliferation (GO:1905936)
Caenorhabditis elegans, WormEnrichr library GO Biological Process AutoRIF

Set type: genes linked to the term through PubMed papers that mention both

Genes (115):
fasn-1, daf-16, shc-1, rfp-1, nos-1, his-24, strd-1, rsd-6, sygl-1, cdc-25.1, F46C5.9, kri-1, lin-35, rde-4, lig-4, daf-2, akt-2, mex-5, lin-26, pept-1, gck-1, inx-21, rbpl-1, unc-75, inx-8,
mrg-1, mpk-1, ftt-2, wee-1.3, gld-3, rha-1, egl-17, mtss-1, mdl-1, dhc-1, sir-2.1, msp-152, inx-22, nrde-2, vrk-1, gmn-1, cnnm-5, glh-1, ges-1, egl-15, daf-12, mog-1, daf-18, cki-1, puf-8,
elt-1, rsd-2, nhr-91, nos-2, pha-4, xnd-1, akt-1, ncbp-2, mes-4, deps-1, par-5, fem-3, mdf-2, mus-101, cdk-1, mes-2, mab-5, gld-2, inx-9, atl-1, fog-3, sfa-1, phg-1, let-60, fbf-2,
gap-3, F15E6.3, mec-1, lin-54, fbf-1, lin-12, dlc-1, pgl-1, mdf-1, inx-14, pos-1, cgh-1, daf-9, gld-4, gld-1, cdc-25.2, cyb-3, glp-1, glp-4, C25G6.3, aak-2, skn-1, cul-2, rnf-1, smo-1,
gsp-4, mett-10, iffb-1, ceh-32, sgk-1, tcer-1, fog-1, lrr-1, ego-2, mes-6, rme-2, ced-9, misc-1, lin-23, mes-3
